Organism: Danio rerio
Source: Alliance of Genome Resources disease annotations
Evidence codes: IEA electronic annotation

Associated genes (1):
- mtor (mechanistic target of rapamycin kinase): implicated via orthology, IEA based on MTOR (Hsa)

Disease: kidney angiomyolipoma
Identifier: DOID:8411
Synonyms: angiomyolipoma of kidney; renal angiomyolipoma
Parent terms: is a kidney benign neoplasm; is a angiomyolipoma
